Organism: Homo sapiens
Source: Enrichr library Rummagene transcription factors
Set type: gene sets mined from supplementary tables of open-access papers
Resource: https://rummagene.com/

Genes (95):
HBB, FOSB, SLC2A14, VCAN, RNMT, NR4A2, FUS, CTSD, CD84, HBA2, RPS4X, HBA1, MNDA, LY6E, MT-ATP6, LGALS3, H3-5, PSAP, IFITM2, EIF5AL1, STAT1, SPON2, S100A9, ARPC1B, PIM3,
RGCC, AREG, CTSV, IFI44L, COTL1, IFITM3, HMOX1, S100A11, FABP5P3, FCER1G, EIF5A, CD300E, CYBB, SBDS, XAF1, HLA-DQB1, GIMAP4, THBS1, S100A8, PPP1R15A, UBC, TNFAIP3, CST3, LDHA, JUND,
RIPOR2, CTSB, LYZ, EIF2S3, CD69, RPL36A, RPS26P11, CTSL, RPL36AL, FTL, UCP2, OAZ1, ATP6V0E1, JUN, S100A6, KLF6, RAB31, SLC2A3, EIF2S3B, S100A4, PRF1, RPS26, PYHIN1, EIF1, HLA-DQB2,
NFKBIA, RPS29, YPEL5, GRN, LGALS1, H3-3A, C5AR1, HBD, APLP2, TIMP1, TYMP, TSPO, CD53, PMAIP1, GZMA, FABP5, PNRC1, ARPC5, ALOX5AP, SEMA6B

Set: PMC8363470-mmc3.xlsx-FigS4-All MIS-C Vs KD CoV-2--All PBMC AR
Study: PMC8363470
